NFKBIZ
Homo sapiens, miEAA, miRTarBase mature

microRNAs (5):
hsa-miR-335-5p, hsa-miR-192-5p, hsa-miR-124-3p, hsa-miR-215-5p, hsa-miR-193b-3p
